Organism: Homo sapiens
Source: Comparative Toxicogenomics Database

Therapeutic target genes (2):
- AHR (aryl hydrocarbon receptor): PMID 36093370
- BMP2 (bone morphogenetic protein 2): PMID 22023753

Marker or mechanism genes (11):
- ALDH7A1 (aldehyde dehydrogenase 7 family member A1): PMID 25004007
- CDKN2A (cyclin dependent kinase inhibitor 2A): PMID 30259626
- ESR1 (estrogen receptor 1): PMID 28505433
- JAG1 (jagged canonical Notch ligand 1): PMID 9207788
- LEPR (leptin receptor): PMID 28130181
- LTBP3 (latent transforming growth factor beta binding protein 3): PMID 19344874
- MMP2 (matrix metallopeptidase 2): PMID 17440987
- PTK2B (protein tyrosine kinase 2 beta): PMID 29428397
- SLC39A13 (solute carrier family 39 member 13): PMID 22228435
- TGFBR2 (transforming growth factor beta receptor 2): PMID 20358619
- TRPV4 (transient receptor potential cation channel subfamily V member 4): PMID 21964574, 22187434

Disease: Bone Diseases
Identifier: MESH:D001847
